Transcription factor: THAP10 (THAP domain containing 10)
Species: Homo sapiens
Database: ChEA3, ARCHS4 co-expression library
Content: the 300 genes whose expression follows the factor's most closely across public RNA-seq samples

Co-expressed genes (300):
TRMT10B, COTL1, NIF3L1, KLC1, HINT1, NUTF2P3, ZNF7, STK16, YWHAQ, RAB13, RPL23AP2, SRP9, NUTF2P2, PSMC1, RPL12P5, RAN, GCSH, H2AZ1, RHEB, UBE2T, ATG10, GGH, TFG, HNRNPH3, OIP5,
PFN2, MAD2L1, GLO1, CALM2, SOCS5, COPS8, DPM2, RPS7P1, ATP5F1B, CDKN3, TUBA1B, STAT6, DTYMK, HCLS1, WIPF1, PAFAH1B3, CKS1B, CSE1L, NDUFA8, GMNN, COPRS, PBK, PTGES3, RAD23BP1, HACD3,
HMGN2, NME1, FKBP3, IKZF1, ANAPC13, PRDX3, DNM2, ZWINT, PDCD5, PSD4, KDELR2, POP7, DOCK2, CDCA8, PSMA4, GCSHP5, RTN3, TUBG1, CDK1, PSMB5, SPDL1, HLA-E, JPT1, CFLAR, RCN2,
CENPN, MTX2, POLR2J, AKNA, ARHGAP30, ATXN10, UBE2V2, MRFAP1, CD53, GMFG, B2M, LAPTM5, ARHGDIB, PPIA, KIF23, CCT6A, CCNB1, LCP2, PSAT1, MORF4L2, TMC6, LCP1, CCNB2, GET1, HLA-A,
SKA2, COPS6, BEX3, GPSM3, SHC1P2, MYO9B, DOCK8, HDAC2, COXFA4, TCP11L1, OR6R2P, ACOT7, SUN2, BCAS2, PTPN6, AURKA, UCHL1, EID1, PAIP1, MBNL1, MYL12B, MELK, KLF13, RAC2, SPOP,
PCDHB10, VBP1, TIMMDC1, CCDC88B, INPP5D, GRK2, MLLT6, RAD51AP1, PNMA1, TSPAN3, PSMD14, MICB, FLI1, MAP1LC3B2, ARHGAP45, EEF1E1, DCUN1D5, RRM2, CENPU, CYTH1, OFD1P16Y, MDH1, RCSD1, TPI1, GLRX3,
NDUFB6, NOP53, FAM78A, STMN1, SGCE, KIFBP, PIMREG, ACAT2, TNPO1, PTPRC, PSPH, STK10, CORO1A, VDAC2, TMEM237, PPP1R18, TNFRSF14, ILF2, PGBD1, WASF1, NUF2, PARVG, ARHGAP4, EHBP1L1, PBX2,
PCMT1, DSTN, TLN1, FMNL1, NUSAP1, LSP1, ARHGEF1, CD37, ACAP1, BIRC5, RASSF5, CLTA, CCT5, SPN, FYB1, AURKB, CNN3, TOMM5, LGALS9, CCT4, SH3BP2, ARPC1A, KPNA2, ARAP1, RASGRP2,
TMEM14A, RIN3, CDC20, FERMT3, CCT2, DPY30, RARS2, LSM5, ACTL6A, COX19, UQCRC1, SYK, ARL3, GINS2, RASAL3, VTA1, PSMA7, DBI, RNASEH2A, SLC12A9, DYNLL1, SGO1, EML3, GINS1, PLCB2,
GNAI2, SUMO2, NCAPG, DEF6, ADGRE5, YWHAE, TGFB1, MLLT11, STAT5B, CYCS, SUV39H2, RFC3, KNSTRN, HPF1, RPS6KA1, MYO1G, EXOSC3, APOL6, PPIL1, LSM4, BTF3L4, NCKAP1L, EFCAB10, CCDC69, STAT5A,
APBB1IP, EIF5AP4, GDAP1, MRPL36, RAB1A, PSMC3IP, TUBB2A, RAPGEF1, TMC8, TPGS2, UNC13D, FBXO5, NBEAL2, CYBA, WAS, UBA7, PRAF2, RPL35AP33, ARHGAP27, POLR2K, ELF1, ERAP1, MORF4L1, VDAC3, CSK,
DEPDC1, PSMB7, TNFRSF1B, WDTC1, SASH3, ABHD17A, NDC80, TSPAN6, SCCPDH, ITGB2, ARRB2, DLGAP5, TYK2, PTP4A1, CCNA2, TPX2, LYN, CKB, MLF2, COX5A, PBXIP1, HSBP1, YIF1A, AKAP13, SIPA1
